Organism: Danio rerio
Source: Gene Ontology annotations
Aspect: biological process
Evidence codes: IEA electronic annotation

Genes annotated directly: involved in, IEA (6):
appl1, hip1ra, hip1rb, irs2b, syt7a, syt7b

Further genes annotated to more specific terms (67):
cnsta stac3 borcs5 syt2b mcu aplnrb cltrn azin1a syt1a nr1h3 syt11b syt11a zdhhc8b baiap3 pofut4 abca12 msnb vtg2 aplnra azin1b syt2a fshb si:dkey-206f10.1 hspa8 cacna1fa
wnk4a si:ch211-132f19.7 edem1 si:ch211-204c21.1 rfx6 fxyd7 fxyd2 gck syt3 c2cd5 ier3ip1 syt13 fxyd3 ncbp2 aacs oaz1b nmba hip1 acsl5 flot1a edem2 oaz1a gcga gcgb fxyd11
syt5b crebl2 lhb gpc3 scamp5a pofut3 dab2 orai1b park7 si:dkey-211g8.9 msna syt9a slc17a8 wnk3 bicd1a cpsf6 tmem181

GO term: positive regulation of transport
Any process that activates or increases the frequency, rate or extent of the directed movement of substances (such as macromolecules, small molecules, ions) into, out of or within a cell, or between cells, by means of some agent such as a transporter or pore.
Identifier: GO:0051050
Synonyms: up regulation of transport; up-regulation of transport; upregulation of transport
Parent terms: is a positive regulation of biological process; is a regulation of transport
Regulates: positively regulates transport
Child terms with annotated genes: positive regulation of vesicle fusion (11); positive regulation of nucleobase-containing compound transport (2); positive regulation of lipid transport (6); positive regulation of intracellular transport (7); positive regulation of transporter activity (2); positive regulation of organic acid transport (2); positive regulation of transmembrane transport (14); positive regulation of monoatomic ion transport (10); positive regulation of endocytosis (8); positive regulation of secretion (19); positive regulation of protein transport (18); positive regulation of neurotransmitter transport (2); positive regulation of amine transport (2); positive regulation of synaptic vesicle transport (1)
